# RZZ complex

Organism: Xenopus tropicalis
Source: Gene Ontology annotations
Aspect: cellular component
Evidence codes: IBA biological aspect of ancestor; IEA electronic annotation

A kinetochore component required for both meiotic and mitotic spindle assembly checkpoints.

Genes annotated directly (3):
- zwilch (zwilch kinetochore protein): part of, IEA; IBA
- kntc1 (kinetochore associated 1): part of, IBA
- zw10 (zw10 kinetochore protein): part of, IBA

Identifier: GO:1990423
Synonyms: Rod-Zwilch-Zw10 complex
Parent terms: is a protein-containing complex; part of kinetochore
